# GO0007588 excretion

Organism: Mus musculus
Source: miEAA, miRWalk GO mature

microRNAs (1):
mmu-miR-124-3p
